CD109
Homo sapiens, Enrichr library BioPlex 2017

Set type: proteins that physically interact with the named protein or belong to its complex
Resource: http://bioplex.hms.harvard.edu/

Genes (23):
- FCGR3B (Fc gamma receptor IIIb)
- LGALS9 (galectin 9)
- ODAPH (odontogenesis associated phosphoprotein)
- ST8SIA4 (ST8 alpha-N-acetyl-neuraminide alpha-2,8-sialyltransferase 4)
- CYP19A1 (cytochrome P450 family 19 subfamily A member 1)
- SCGB1D4 (secretoglobin family 1D member 4)
- CCL22 (C-C motif chemokine ligand 22)
- SCGB1D1 (secretoglobin family 1D member 1)
- TAFAZZIN (tafazzin, phospholipid-lysophospholipid transacylase)
- DEFA5 (defensin alpha 5)
- ENPP7 (ectonucleotide pyrophosphatase/phosphodiesterase 7)
- IFNA21 (interferon alpha 21)
- IFNE (interferon epsilon)
- PRSS33 (serine protease 33)
- ERLIN2 (ER lipid raft associated 2)
- MTUS2 (microtubule associated scaffold protein 2)
- DKKL1 (dickkopf like acrosomal protein 1)
- LGALS3 (galectin 3)
- GJB7 (gap junction protein beta 7)
- PTPRK (protein tyrosine phosphatase receptor type K)
- PRSS37 (serine protease 37)
- PCDHGC3 (protocadherin gamma subfamily C, 3)
- CAPN1 (calpain 1)
